1,8-cineole synthase activity
Arabidopsis thaliana, Gene Ontology annotations

Catalysis of the reaction: geranyl diphosphate(3-) + H2O = 1,8-cineole + diphosphoric acid.

Identifier: GO:0102313
Parent terms: is a carbon-oxygen lyase activity, acting on phosphates
Aspect: molecular function
Evidence codes: IEA electronic annotation

Genes annotated directly (1):
- TPS-CIN (terpene synthase-like sequence-1,8-cineole): enables, IEA
